# BL976 (PLK1)

Organism: Homo sapiens
Source: Harmonizome dataset NURSA Protein Complexes
Set type: protein complex
Association: protein-protein complex associations by identification of protein in complex recovered using IP-MS
Measurement: protein complex by immuno-precipitation followed by mass spectrometry

Genes (65):
- DDX17 (DEAD-box helicase 17)
- DSP (desmoplakin)
- KIF5A (kinesin family member 5A)
- RACGAP1 (Rac GTPase activating protein 1)
- SF3B3 (splicing factor 3b subunit 3)
- EIF4A3 (eukaryotic translation initiation factor 4A3)
- MATR3 (matrin 3)
- RUVBL1 (RuvB like AAA ATPase 1)
- FHL3 (four and a half LIM domains 3)
- DDB1 (damage specific DNA binding protein 1)
- DDX3Y (DEAD-box helicase 3 Y-linked)
- RFC5 (replication factor C subunit 5)
- TUBB6 (tubulin beta 6 class V)
- MAD1L1 (mitotic arrest deficient 1 like 1)
- RABGAP1 (RAB GTPase activating protein 1)
- PTBP1 (polypyrimidine tract binding protein 1)
- PRPF19 (pre-mRNA processing factor 19)
- TUBA4A (tubulin alpha 4a)
- HDAC1 (histone deacetylase 1)
- KANK2 (KN motif and ankyrin repeat domains 2)
- PCBP1 (poly(rC) binding protein 1)
- CUL2 (cullin 2)
- TOP2A (DNA topoisomerase II alpha)
- BRCC3 (BRCA1/BRCA2-containing complex subunit 3)
- RFC4 (replication factor C subunit 4)
- KIF22 (kinesin family member 22)
- ABRAXAS2 (abraxas 2, BRISC complex subunit)
- HSPA5 (heat shock protein family A (Hsp70) member 5)
- EXOSC2 (exosome component 2)
- FN1 (fibronectin 1)
- MKI67 (marker of proliferation Ki-67)
- TUBA1C (tubulin alpha 1c)
- TUBB2A (tubulin beta 2A class IIa)
- LMNA (lamin A/C)
- TUBB7P (tubulin beta 7 pseudogene)
- CARS2 (cysteinyl-tRNA synthetase 2, mitochondrial)
- RBBP7 (RB binding protein 7, chromatin remodeling factor)
- TUBB4B (tubulin beta 4B class IVb)
- HSPA2 (heat shock protein family A (Hsp70) member 2)
- RUVBL2 (RuvB like AAA ATPase 2)
- MSH2 (mutS homolog 2)
- KIF15 (kinesin family member 15)
- SIN3A (SIN3 transcription regulator family member A)
- HSP90AB1 (heat shock protein 90 alpha family class B member 1)
- HSPA6 (heat shock protein family A (Hsp70) member 6)
- PARP1 (poly(ADP-ribose) polymerase 1)
- TUBB (tubulin beta class I)
- HSP90AA1 (heat shock protein 90 alpha family class A member 1)
- EEF1A2 (eukaryotic translation elongation factor 1 alpha 2)
- HSPA1B (heat shock protein family A (Hsp70) member 1B)
- TACC3 (transforming acidic coiled-coil containing protein 3)
- DDX39A (DExD-box helicase 39A)
- CCT5 (chaperonin containing TCP1 subunit 5)
- KLC1 (kinesin light chain 1)
- NACC1 (nucleus accumbens associated 1)
- CSTF3 (cleavage stimulation factor subunit 3)
- TUBA3E (tubulin alpha 3e)
- KIF5B (kinesin family member 5B)
- HSPA8 (heat shock protein family A (Hsp70) member 8)
- PXDC1 (PX domain containing 1)
- HNRNPU (heterogeneous nuclear ribonucleoprotein U)
- ACTG1 (actin gamma 1)
- KLC2 (kinesin light chain 2)
- POLR1E (RNA polymerase I subunit E)
- EEF1A1 (eukaryotic translation elongation factor 1 alpha 1)
